Organism: Schizosaccharomyces pombe
Source: Gene Ontology annotations
Aspect: biological process
Evidence codes: IBA biological aspect of ancestor; IDA direct assay; IEA electronic annotation; ISO sequence orthology

Genes annotated directly (3):
- sua7 (transcription factor TFIIB): involved in, IDA PMID:12359329; IBA; IEA
- taf11 (transcription factor TFIID complex subunit Taf11): involved in, IEA; IBA
- taf4 (transcription factor TFIID complex subunit Taf4): involved in, ISO

Genes annotated directly: involved in, IBA (8):
- taf6 (TATA-binding protein-associated factor TAF6)
- taf12 (SAGA complex/transcription factor TFIID complex subunit A Taf12)
- taf7 (transcription factor TFIID complex subunit Taf7)
- taf13 (transcription factor TFIID complex subunit Taf13)
- taf1 (histone acetyltransferase Taf1)
- toa2 (transcription factor TFIIA complex small subunit toa2)
- ncb2 (transcription corepressor)
- taf9 (SAGA complex/transcription factor TFIID complex subunit Taf9)

GO term: RNA polymerase II preinitiation complex assembly
The formation of a large multiprotein-DNA complex that self-assembles on gene promoter through the sequential recruitment of the general initiation factors that compose the preinitiation complex (PIC) (which may include TFIIA, TFIIB, TFIID, TFIIE, TFIIF, and TFIIH complexes). The PIC engages RNA polymerase II on its DNA template strand and sparks polymerization of the first few RNA nucleotides of the nascent transcript, of which 8 are base-paired with the DNA template within a DNA bubble. PIC assembly may result in a pause step, which marks the end of the PIC assembly and may be followed by promoter clearance (exact synonym: promoter escape). For RNA polymerase II PIC assembly is preceded by the formation of a nucleosome-free region that allows the transcription machinery to access the promoter DNA.
Identifier: GO:0051123
Synonyms: RNA polymerase II transcription PIC biosynthesis; RNA polymerase II transcription PIC formation; RNA polymerase II transcriptional preinitiation complex assembly; RNA polymerase II transcriptional preinitiation complex formation
Parent terms: is a transcription preinitiation complex assembly; part of transcription initiation at RNA polymerase II promoter
